Phenotype: pharyngeal pumping rate variant
Species: Caenorhabditis elegans
Database: WormBase phenotype annotations
Description: The number of coordinated contraction-relaxation cycles (pumps) exhibited by the pharyngeal muscle deviates from that observed for control animals.
Identifier: WBPhenotype:0001006
Parent terms: is a pharyngeal pumping variant
Child terms with annotated genes: pharyngeal pumping increased (12); pharyngeal pumping reduced (94); pharyngeal pumping irregular (24); pumping asynchronous (4); pharyngeal pumps brief (1); induced pharyngeal pumping variant (15); suppressed pharyngeal pumping defective (9); pumping absent (7); pharyngeal inter-pump interval increased (2); pharyngeal pumping rate in response to light variant (3)

Genes whose perturbation gives this phenotype (12):
- algn-10 (Dol-P-Glc:Glc(2)Man(9)GlcNAc(2)-PP-Dol alpha-1,2-glucosyltransferase): (RNAi) WBPaper00024345
- eat-1: (allele) WB:WBVar00144760
- clk-1 (NADPH-dependent 3-demethoxyubiquinone 3-hydroxylase, mitochondrial): (allele) WB:WBVar00144863
- ttr-31 (Transthyretin-like family protein): (RNAi) WBPaper00062212
- lat-1 (Latrophilin-like protein 1): (RNAi) WBPaper00024348
- mec-14 (NADP-dependent oxidoreductase domain-containing protein): (RNAi) WBPaper00024345
- frh-1 (Frataxin, mitochondrial): (RNAi) WBPaper00028282
- gpb-2 (Guanine nucleotide-binding protein subunit beta-2): (allele) WBPaper00027200
- eat-2 (Neuronal acetylcholine receptor subunit eat-2): (allele) WBPaper00002341
- svh-1 (Serine protease svh-1): (allele) WBPaper00046103
- itr-1 (Inositol 1,4,5-trisphosphate receptor itr-1): (RNAi) WBPaper00005235
- gar-3 (Muscarinic acetylcholine receptor gar-3): (allele) WBPaper00027200

Further genes annotated to more specific terms (130):
- dct-1 (NIP3 homolog)
- acox-1.4 (Acyl-coenzyme A oxidase acox-1.4)
- cyp-33E2 (CYtochrome P450 family)
- mac-1 (Protein mac-1)
- kars-1 (Lysine--tRNA ligase)
- nfi-1 (Nuclear factor I family protein)
- rft-2 (Riboflavin transporter;Riboflavin transporter rft-2)
- eat-5 (Innexin eat-5)
- gcp-2.1 (Glutamate carboxypeptidase 2 homolog)
- egl-30 (Guanine nucleotide-binding protein subunit alpha)
- unc-36 (Voltage-dependent calcium channel unc-36)
- let-2 (Collagen alpha-2(IV) chain)
- daf-18 (Phosphatidylinositol 3,4,5-trisphosphate 3-phosphatase and dual-specificity protein phosphatase daf-18)
- unc-51 (Serine/threonine-protein kinase unc-51)
- egl-8 (1-phosphatidylinositol 4,5-bisphosphate phosphodiesterase;1-phosphatidylinositol 4,5-bisphosphate phosphodiesterase beta egl-8;Phosphoinositide phospholipase C)
- osm-7 (uncharacterized protein)
- ulp-4 (Ubiquitin-like protease 4)
- mod-5 (Transporter)
- H41C03.1 (CRAL-TRIO domain-containing protein)
- egl-4 (cGMP-dependent protein kinase;cGMP-dependent protein kinase egl-4)
- dyn-1 (Dynamin)
- dop-5 (G-protein coupled receptors family 1 profile domain-containing protein)
- unc-2 (Voltage-dependent calcium channel type A subunit alpha-1)
- uaf-1 (Splicing factor U2AF 65 kDa subunit)
- phb-1 (Mitochondrial prohibitin complex protein 1)
- ZK1290.18 (ncRNA)
- eat-20 (Abnormal pharyngeal pumping eat-20)
- 21ur-14233 (ncRNA)
- rft-1 (Riboflavin transporter rft-1)
- gon-14 (HAT C-terminal dimerization domain-containing protein)
- drl-1 (Protein drl-1)
- pbo-1 (EF-hand domain-containing protein)
- nanp-1 (Phosphoglycolate phosphatase)
- snt-1 (C2 domain-containing protein;Synaptotagmin-1)
- kqt-1 (Potassium voltage-gated channel subfamily KQT member 5)
- adk-1 (Adenosine kinase)
- wrn-1 (ATP-dependent helicase wrn-1)
- eat-3 (Dynamin-like GTPase OPA1, mitochondrial)
- feh-1 (Amyloid beta A4 precursor protein-binding family B member 2-like;Protein Fe65 homolog)
- dbd-5 (uncharacterized protein)
- Y47D7A.13 (Prion-like-(Q/N-rich)-domain-bearing protein)
- unc-119 (Protein unc-119)
- hsp-6 (Heat shock protein hsp-6)
- lem-2 (LEM protein 2)
- goa-1 (Guanine nucleotide-binding protein G(o) subunit alpha)
- T06A10.108
- ser-7 (G-protein coupled receptors family 1 profile domain-containing protein)
- hlb-1 (Liprin-beta homolog)
- C02C6.16
- unc-58 (Potassium channel domain-containing protein;Uncoordinated protein 58)
- pxl-1 (Paxillin homolog 1)
- malt-1 (Mucosa-associated lymphoid tissue lymphoma translocation protein 1)
- tph-1 (Biopterin-dependent aromatic amino acid hydroxylase family profile domain-containing protein)
- shn-1 (Protein shank)
- let-454
- unc-17 (Vesicular acetylcholine transporter unc-17)
- unc-57 (Endophilin-A homolog)
- mel-46 (ATP-dependent RNA helicase;Helicase C-terminal domain-containing protein)
- apm-1 (MHD domain-containing protein)
- ser-2 (G-protein coupled receptors family 1 profile domain-containing protein;Tyramine receptor Ser-2)
- hmgs-1 (Hydroxymethylglutaryl-CoA synthase)
- cha-1 (Choline O-acetyltransferase)
- shc-1 (SHC-transforming protein homolog 1)
- acs-5 (Long-chain-fatty-acid--CoA ligase)
- spl-1 (Sphingosine-1-phosphate lyase)
- glr-7 (GLutamate Receptor family (AMPA))
- imp-2 (Intramembrane protease 2)
- tni-4 (Troponin I 4)
- exp-2 (BTB domain-containing protein)
- syd-9 (Zinc finger protein syd-9)
- tdc-1 (Tyrosine decarboxylase)
- calu-1 (EF-hand domain-containing protein;Reticulocalbin-3)
- eat-6 (Sodium/potassium-transporting ATPase subunit alpha)
- nhx-2 (Na(+)/H(+) exchanger protein 2)
- phb-2 (Mitochondrial prohibitin complex protein 2)
- crn-7 (Cell-death-related nuclease 7)
- apy-1 (Apyrase apy-1)
- vha-8 (V-type proton ATPase subunit E)
- inx-6 (Innexin-6)
- unc-13 (Phorbol ester/diacylglycerol-binding protein unc-13;Protein kinase C)
- elc-2 (Elongin-C)
- cst-2 (Serine/threonine-protein kinase cst-1)
- tkt-1 (transketolase)
- mps-4 (MinK-related peptide, potassium channel accessory subunit protein 4)
- apl-1 (Amyloid-beta-like protein)
- H30A04.2 (ncRNA)
- unc-31 (Calcium-dependent secretion activator)
- ser-1 (G-protein coupled receptors family 1 profile domain-containing protein)
- Y71H2AL.2 (CX domain-containing protein)
- kqt-3 (Potassium voltage-gated channel subfamily KQT member 1)
- rab-3 (Ras-related protein Rab-3)
- hid-1 (Protein HID1)
- cnb-1 (EF-hand domain-containing protein;Protein phosphatase 2B regulatory subunit cnb-1)
- let-75
- acs-4 (long-chain-fatty-acid--CoA ligase)
- cpt-6 (Choline/carnitine acyltransferase domain-containing protein)
- aak-1 (5'-AMP-activated protein kinase catalytic subunit alpha-1)
- gas-1 (putative NADH dehydrogenase)
- aak-2 (5'-AMP-activated protein kinase catalytic subunit alpha-2)
- unc-32 (V-type proton ATPase 116 kDa subunit a 1)
- utp-20 (DRIM domain-containing protein)
- ceh-19 (Homeobox protein ceh-19)
- tax-6 (Serine/threonine-protein phosphatase 2B catalytic subunit)
- daf-9 (3-ketosteroid oxygenase;Cytochrome P450)
- bah-2 (Glycosyltransferase family 92 protein)
- unc-10 (Rab-3-interacting molecule unc-10)
- egl-21 (Carboxypeptidase E)
- unc-26 (Synaptojanin)
- acy-1 (adenylate cyclase)
- eat-8
- pat-11
- unc-18 (Acetylcholine regulator unc-18)
- daf-7 (Dauer larva development regulatory growth factor daf-7)
- dgk-1 (Diacylglycerol kinase)
- ftt-2 (14-3-3 domain-containing protein;14-3-3-like protein 2)
- slo-1 (BK channel;Calcium-activated potassium channel slo-1)
- vav-1 (Protein vav;Protein vav-1)
- ser-3 (G-protein coupled receptors family 1 profile domain-containing protein)
- daf-1 (Cell surface receptor daf-1)
- eat-18 (uncharacterized protein)
- cst-1 (Serine/threonine-protein kinase cst-1 37kDa subunit)
- C02D4.9 (ncRNA)
- 21ur-15508 (ncRNA)
- unc-11 (Phosphatidylinositol-binding clathrin assembly protein unc-11)
- mdf-2 (HORMA domain-containing protein;Mitotic spindle assembly checkpoint protein MAD2A)
- eat-4 (Major facilitator superfamily (MFS) profile domain-containing protein;putative vesicular glutamate transporter eat-4)
- emb-9 (Collagen alpha-1(IV) chain)
- sqt-3 (Collagen triple helix repeat protein;Cuticle collagen 1)
- csb-1 (DNA repair and recombination protein RAD54-like)
- daf-4 (Cell surface receptor daf-4;Serine/threonine-protein kinase receptor;receptor protein serine/threonine kinase)
